GO term: L-threonine catabolic process
Species: Macaca mulatta
Database: Gene Ontology annotations
Description: The chemical reactions and pathways resulting in the breakdown of L-threonine.
Identifier: GO:0006567
Synonyms: threonine breakdown; threonine catabolism; threonine degradation
Parent terms: is a L-threonine metabolic process; is a amino acid catabolic process; is a proteinogenic amino acid catabolic process
Aspect: biological process
Evidence codes: IBA biological aspect of ancestor; IEA electronic annotation

Genes annotated directly (4):
- TDH (L-threonine dehydrogenase): involved in, IBA
- GCAT (glycine C-acetyltransferase): involved in, IEA
- SDSL (serine dehydratase like): involved in, IBA
- SDS (serine dehydratase): involved in, IBA
